Organism: Homo sapiens
Source: Enrichr library Rummagene transcription factors
Set type: gene sets mined from supplementary tables of open-access papers
Resource: https://rummagene.com/

Genes (16):
CTCF, CTCFL, HIC2, MAX, MLXIPL, NFIX, RBPJ, RUNX2, STAT1, STAT3, TFE3, TFEB, TFEC, THAP1, USF1, USF2

Gene set: PMC10229128-elife-82617-supp6.xlsx-IFNG 1 5H STAT1 Platanitis-motif Alt ID STAT1
Study: PMC10229128
